# Lim homeobox transcription factors (LIM)

Organism: Drosophila melanogaster
Source: FlyBase gene groups

Members (7):
ap, Awh, CG4328, Lim1, Lim3, Lmx1a, tup

Identifier: FBgg0000737
Parent terms: subgroup of Homeobox transcription factors (HBTF)
